# CBX2 human tf ARCHS4 coexpression

Organism: Homo sapiens
Source: Enrichr library ARCHS4 TFs Coexp
Set type: genes whose expression correlates most with the named gene across public RNA-seq samples
Resource: http://amp.pharm.mssm.edu/archs4

Genes (299):
ACACA, ADGRL1, AHCY, AIF1L, AKIRIN1, ALYREF, ANAPC1, ANKS6, ANP32A, ARID3B, AURKB, BUB1, BUB1B, CACNA1H, CAD, CARHSP1, CARM1, CBS, CCAR2, CCNA2, CCNF, CCT2, CCT3, CCT4, CCT7,
CDC20, CDC25A, CDC6, CDCA5, CDH24, CDT1, CECR2, CENPO, CENPV, CHAF1A, CHD4, CHERP, CHTF18, CKAP5, CLDN6, COL26A1, CSE1L, CSNK1E, CTB-50L17.10, CTBP2, CTPS1, CYP2S1, DAZAP1, DBN1, DDX1,
DDX11, DDX54, DHFR, DHX9, DNMT3B, E2F1, EEF1G, EEF2, EHMT2, EIF3B, EIF3C, EIF4G1, EPHA1, EPHB4, ERCC2, ESPL1, FANCA, FANCI, FASN, FBN3, FBXL19, FEN1, FGFR1, FKBP4, FOXM1,
FUS, FZD7, GATAD2A, GCN1, GINS1, GTF2I, GTF3C1, H2AX, HASPIN, HCFC1, HDGF, HES3, HHLA1, HIC2, HMGA1, HMGB3, HMGN1, HNRNPA1, HNRNPA2B1, HNRNPAB, HNRNPC, HNRNPD, HNRNPL, HNRNPM, HNRNPU,
HSPD1, IGF2BP3, ILF3, INCENP, IPO4, IPO5, JARID2, JPT2, KDM1A, KHDRBS1, KHSRP, KIF18B, KIF20A, KIF22, KIF26A, KIF2C, KIF4A, KIFC1, KNOP1, KPNB1, LAPTM4B, LARP1, LARS2, LIG1, LIN28A,
LLGL1, LMNB1, LMNB2, LOC102724560, LRRK1, LRRN1, LSM4, MAD2L2, MARCKSL1, MAZ, MCM10, MCM2, MCM3, MCM4, MCM5, MCM6, MCM7, MDC1, MDK, MSH2, MSH6, MTA1, MTOR, MYBBP1A, MYBL2,
MYH10, N4BP3, NACC1, NALF2, NASP, NCAPD2, NCAPG2, NEMP1, NIPSNAP1, NME4, NONO, NPM3, NSD2, NT5DC2, NUCKS1, NUP188, NUP205, ORC1, PA2G4, PAICS, PARP1, PATZ1, PCNA, PDCD11, PELP1,
PES1, PFAS, PGAM5, PHC1, PHGDH, PIMREG, PKMYT1, PKN3, PLCG1, PLK1, PODXL, POLD1, POLE, POU5F1, PPM1G, PRKDC, PRMT1, PRRC2A, PRRC2B, PSIP1, PTBP1, PYCR1, RABL6, RAC3, RAD54L,
RAN, RANBP1, RBPMS2, RCC1, RCC2, RCOR2, RECQL4, RFWD3, RNASEH2A, RPL4, RPL7A, RPL8, RPS10, RPS17, RPS2, RPS7, RPSA, RRP1B, RUVBL1, SAE1, SALL2, SALL4, SAPCD2, SCRIB, SENP3,
SEPHS1, SERBP1, SF3B3, SFPQ, SFRP2, SINHCAF, SLC16A1, SLC30A9, SLC7A3, SMARCA4, SMARCC1, SMARCD1, SMO, SMPD4, SNRNP200, SNRPA, SNRPB, SOX13, SPAG5, SPINDOC, SRRT, SRSF1, SSRP1, STIP1, STRN4,
SUPT16H, TBC1D16, TBCD, TCF3, TCF7L1, TCOF1, TEAD2, TENT5B, THOP1, TICRR, TIMELESS, TKT, TLX2, TMPO, TOMM40, TONSL, TPX2, TRAF4, TRAP1, TRIM24, TRIM28, TRIM71, TROAP, TTLL12, TUBA1B,
TUBB, U2AF2, UBA1, UBA2, UBE2O, UBE2S, UBFD1, UNG, URB2, USP44, VANGL2, VARS1, VRTN, WDR5, XPO1, XPO5, XRCC5, XRCC6, YBX1, ZBTB12, ZBTB35, ZIC5, ZNF219, ZSCAN10
